# Signaling By ERBB4 R-HSA-1236394

Organism: Homo sapiens
Source: Enrichr library Reactome 2022
Set type: genes taking part in a curated pathway
Resource: https://reactome.org/download-data

Genes (57):
ADAM17 ADAP1 APH1A APH1B APOE BTC COPS2 CXCL12 EGF EGFR ERBB3 ERBB4 EREG ESR1 GABRA1 GABRB1 GABRB2 GABRB3 GABRG2 GABRG3 GABRQ GFAP GRB2 HBEGF HRAS
ITCH LLGL1 MXD4 NCOR1 NCSTN NEDD4 NRAS NRG1 NRG2 NRG3 NRG4 PGR PIK3CA PIK3R1 PSEN1 PSEN2 PSENEN RPS27A S100B SHC1 SOS1 SPARC SRC STAT5A STMN1
TAB2 UBA52 UBB UBC WWOX WWP1 YAP1
